Organism: Homo sapiens
Source: MSigDB 2026.2.Hs, GO cellular component

Members (13):
ATM, ATP6V1B1, ATP6V1B2, ATP6V1C1, ATP6V1D, ATP6V1G1, ATP6V1G2, ATP6V1H, BIN1, BTBD8, DOC2A, RPH3A, SYN3

Gene list: GOCC_EXTRINSIC_COMPONENT_OF_SYNAPTIC_VESICLE_MEMBRANE
extrinsic component of synaptic vesicle membrane
Exact source: GO:0098850
